microRNA set: Tmem35a
Species: Mus musculus
Database: miEAA, miRTarBase mature

microRNAs (1):
mmu-miR-3073a-3p
